Set: Melanoma SK-MEL-28 BTO:0002131 SKMEL28 NCI60
Species: Homo sapiens
Database: Enrichr library ProteomicsDB 2020
Set type: proteins with high abundance in a cell line or tissue by mass spectrometry
Resource: https://www.proteomicsdb.org/

Genes (230):
CRIPT, ULK3, ARFGAP1, NDEL1, ATOX1, UBXN2A, GDF15, MPLKIP, CSTB, MTPN, PEA15, PIR, MANSC1, TNC, SPTBN1, FEZ2, DFFA, HPS5, SYNM, SSH1, PYGB, ANKRD35, ANK2, HS1BP3, RPS6KA5,
RUFY3, SYTL2, TFAP2A, TBX3, PHF12, RPL18, TMF1, CSPP1, LIMD1, EPC1, CPEB4, S100A1, CAP1, USP40, RCN2, GALE, S100B, TTC21B, TNRC18, CNRIP1, KCNAB2, SIK2, CTHRC1, FAAP100, SCIN,
AMOTL1, TBC1D22B, VCP, TPCN1, STARD13, CASZ1, PMM1, QDPR, LMTK2, WDR81, FCER1G, CDC25B, FKBP1A, VIM, EPS8, ENO2, TNS1, GSTO1, SQSTM1, CBR3, ANXA5, LGALS3, SENP6, FABP7, SDCBP,
KDM6A, LDHA, CEBPB, LPIN1, AKR1A1, HABP4, INPP5F, ANKRD54, IGF2BP2, GDPGP1, XYLB, KIAA0930, PTAR1, DYNLT3, ACOT7, RCN3, GSTM4, PHF21A, PRAME, BARD1, SGK3, CADPS, IQGAP1, WDTC1, ATP6V1E1,
ARHGAP31, SNCA, CTSB, LATS1, E2F3, PPP1R14C, LGALS1, LZTS1, BOLA2B, GTF2H3, VAT1, ASRGL1, MSI2, TTL, MDH1, MELTF, WWTR1, CAPS, NHSL1, MLPH, MED15, TDRD7, ATP6V1C1, PANK2, REST,
MICAL3, QPCT, NAP1L5, GYG2, PLXNA2, ATP6V0D2, ATP6V1A, CA8, GTF2IRD1, ARHGEF11, ARHGAP39, SNX14, AHSG, AGAP1, EVI5, AKT3, CD109, EPG5, PARK7, TBC1D7, CDK2, ARMC9, NCAPH2, METTL9, HSPA2,
CARHSP1, MTX3, WDR47, CALU, LARP6, EIF4A1, KIF3C, GSN, HEXB, ANKRD39, BCOR, FBXO44, MTCL2, APOD, TNRC6C, TPRG1L, TANC1, CAPZA1, RGL2, APBB1, ALDOA, MAPK1, OTUD7B, ATP6V1B2, AHDC1,
NMNAT1, CCDC88A, TIMP3, DSTN, KCTD15, FRMD4A, CBX6, SASH1, DSTYK, TUBGCP5, ZBTB2, CCND1, HTRA1, KIF7, FKBP7, CAPG, CLIC4, PACSIN2, SPECC1L, HK2, PHLDA3, POLI, PDE4DIP, TPPP, AKR7A2,
CBFA2T2, EIF5A2, FBXO11, ZBTB25, RAI1, TIMP2, STXBP1, KANK1, UPP1, CPQ, DDT, ZFYVE16, SNX9, PPFIBP1, DAB2, WIPI1, WDFY1, GSTM2, SREBF2, CYTH3, TRERF1, ADAT1, ANKS1A, ITGB8, TYW5,
GNPDA1, TUBA1C, GMPR, FRMD6, PRKAR1A
